# diaphragmatic hernia-short bowel-asplenia syndrome

Organism: Homo sapiens
Source: GenCC gene-disease validity submissions

Genes (1):
- HLX (H2.0 like homeobox): supportive (autosomal recessive, Orphanet) PMID:28898547

Identifier: MONDO:0035105
